# forebrain neuron development

Organism: Danio rerio
Source: FishEnrichr library Phenotype GeneRIF Predicted zscore
Set type: genes predicted for the term from their co-expression with genes already linked to it

Genes (66):
abrab, aicda, ascl1a, ascl1b, asic4a, avpr1ab, ccndx, cdx1b, chn1, crb3a, cyp17a1, dbx1b, dla, dpysl3, draxina, ebf3a, egfra, en1a, evx2, fgf23, fgf5, fosab, galr2b, gap43, ghsra,
hcrt, ifng1r, irx4a, kcnip3b, ldb2a, lmx1bb, mab21l1, mul2, musk, myod1, neurog3, nkx1-2b, nkx2-5, nphs1, nr2f1a, nr2f2, ntn1b, opn4xb, otpa, otpb, pax7a, pou3f2b, ppp3ca, prdm12b, ptmaa,
sim1a, six1b, slc6a5, smad7, srgap2, tafazzin, tbx15, tbx2a, tcf21, tcf7l2, tmsb4x, tnni1a, tnnt3a, tox, tshz3b, vegfd
